Gene set: GOCC_IRON_SULFUR_CLUSTER_ASSEMBLY_COMPLEX
Species: Mus musculus
Database: MSigDB 2026.2.Mm, GO cellular component
Description: iron-sulfur cluster assembly complex
Exact source: GO:1990229

Members (24):
AK157302, Bola1, Bola2, Bola3, Ciao1, Ciao2a, Ciao2b, Ciao3, Ciapin1, Fdx2, Fxn, Glrx3, Glrx5, Iba57, Isca1, Isca2, Iscu, Lyrm4, Mms19, Ndor1, Ndufab1, Nfs1, Nubp1, Nubp2
